ZDHHC7 (Homo sapiens): relations recorded in MSigDB transcription factor motif sets

ZDHHC7 has its expression controlled by NR1H4; SF1; SP1.